# Erythroblastosis

Organism: Homo sapiens
Source: Harmonizome dataset DisGeNET Gene-Disease Associations
Set type: disease
Association: gene-disease associations curated from genetic association studies
Measurement: genetic association by data aggregation from genome-wide association and other genetic association studies

presence of erythroblasts in great number in the blood (Mammalian Phenotype Ontology, MP_0005096)

Genes (100):
- ABCB1 (ATP binding cassette subfamily B member 1)
- ABO (ABO, alpha 1-3-N-acetylgalactosaminyltransferase and alpha 1-3-galactosyltransferase)
- ADIPOR1 (adiponectin receptor 1)
- AMACR (alpha-methylacyl-CoA racemase)
- AR (androgen receptor)
- BAALC (BAALC binder of MAP3K1 and KLF4)
- BGN (biglycan)
- BIRC3 (baculoviral IAP repeat containing 3)
- CAV1 (caveolin 1)
- CCND1 (cyclin D1)
- CD40 (CD40 molecule)
- CD44 (CD44 molecule (IN blood group))
- CD99 (CD99 molecule (Xg blood group))
- CDH1 (cadherin 1)
- CDK10 (cyclin dependent kinase 10)
- CDX2 (caudal type homeobox 2)
- CEBPB (CCAAT enhancer binding protein beta)
- CHEK1 (checkpoint kinase 1)
- COL5A1 (collagen type V alpha 1 chain)
- COMMD5 (COMM domain containing 5)
- CREB3L4 (cAMP responsive element binding protein 3 like 4)
- CSF3 (colony stimulating factor 3)
- CSF3R (colony stimulating factor 3 receptor)
- E2F1 (E2F transcription factor 1)
- EDN1 (endothelin 1)
- EGF (epidermal growth factor)
- EGFL7 (EGF like domain multiple 7)
- EGFR (epidermal growth factor receptor)
- ELF3 (E74 like ETS transcription factor 3)
- EPO (erythropoietin)
- ERBB2 (erb-b2 receptor tyrosine kinase 2)
- ERBB3 (erb-b2 receptor tyrosine kinase 3)
- ERBB4 (erb-b2 receptor tyrosine kinase 4)
- ERG (ETS transcription factor ERG)
- ETS1 (ETS proto-oncogene 1, transcription factor)
- ETS2 (ETS proto-oncogene 2, transcription factor)
- EWSR1 (EWS RNA binding protein 1)
- FCGR2A (Fc gamma receptor IIa)
- FCGR2B (Fc gamma receptor IIb)
- FCGR2C (Fc gamma receptor IIc (gene/pseudogene))
- FIP1L1 (factor interacting with PAPOLA and CPSF1)
- FOS (Fos proto-oncogene, AP-1 transcription factor subunit)
- FOSB (FosB proto-oncogene, AP-1 transcription factor subunit)
- GADD45B (growth arrest and DNA damage inducible beta)
- GRB7 (growth factor receptor bound protein 7)
- GSN (gelsolin)
- GYPA (glycophorin A (MNS blood group))
- GYPB (glycophorin B (MNS blood group))
- GYPE (glycophorin E (MNS blood group))
- HLA-A (major histocompatibility complex, class I, A)
- HNF1B (HNF1 homeobox B)
- IDH2 (isocitrate dehydrogenase (NADP(+)) 2)
- IFNB1 (interferon beta 1)
- IL2RA (interleukin 2 receptor subunit alpha)
- JUN (Jun proto-oncogene, AP-1 transcription factor subunit)
- JUNB (JunB proto-oncogene, AP-1 transcription factor subunit)
- JUND (JunD proto-oncogene, AP-1 transcription factor subunit)
- KDR (kinase insert domain receptor)
- KLF1 (KLF transcription factor 1)
- KLK3 (kallikrein related peptidase 3)
- LEF1 (lymphoid enhancer binding factor 1)
- MAP2K2 (mitogen-activated protein kinase kinase 2)
- MAPK1 (mitogen-activated protein kinase 1)
- MAPK3 (mitogen-activated protein kinase 3)
- MIB1 (MIB E3 ubiquitin protein ligase 1)
- MMP9 (matrix metallopeptidase 9)
- MTA1 (metastasis associated 1)
- MTOR (mechanistic target of rapamycin kinase)
- NPEPPS (aminopeptidase puromycin sensitive)
- NPTN (neuroplastin)
- NRP2 (neuropilin 2)
- OCRL (OCRL inositol polyphosphate-5-phosphatase)
- PDCD1 (programmed cell death 1)
- PLAG1 (PLAG1 zinc finger)
- PPARG (peroxisome proliferator activated receptor gamma)
- PROS1 (protein S)
- PSAT1 (phosphoserine aminotransferase 1)
- PTEN (phosphatase and tensin homolog)
- RAP1B (RAP1B, member of RAS oncogene family)
- RBM3 (RNA binding motif protein 3)
- RHCE (Rh blood group CcEe antigens)
- RHD (Rh blood group D antigen)
- RPS19 (ribosomal protein S19)
- SELE (selectin E)
- SIM2 (SIM bHLH transcription factor 2)
- SLC10A2 (solute carrier family 10 member 2)
- SLC14A1 (solute carrier family 14 member 1 (Kidd blood group))
- SLC29A1 (solute carrier family 29 member 1 (Augustine blood group))
- SPINK1 (serine peptidase inhibitor Kazal type 1)
- TBC1D9 (TBC1 domain family member 9)
- TBX22 (T-box transcription factor 22)
- TCF3 (transcription factor 3)
- THRA (thyroid hormone receptor alpha)
- TMPRSS2 (transmembrane serine protease 2)
- TP53 (tumor protein p53)
- TRPA1 (transient receptor potential cation channel subfamily A member 1)
- TYRP1 (tyrosinase related protein 1)
- VAV1 (vav guanine nucleotide exchange factor 1)
- VDR (vitamin D receptor)
- VEGFC (vascular endothelial growth factor C)

Link: https://www.disgenet.org/browser/0/1/0/C0272138
